ITGA7 (Homo sapiens): relations recorded in curated interaction databases

ITGA7 interacts with ADGRE4P (BioGRID) [PMID 33961781]; APOM (BioGRID) [PMID 33961781]; ART3 (BioGRID) [PMID 26186194]; ASIC4 (BioGRID) [PMID 33961781]; ATP1B3 (IntAct/BioGRID) [PMID 26186194, 28514442, 33961781]; ATP1B4 (IntAct/BioGRID) [PMID 26186194, 28514442, 33961781]; B3GAT2 (BioGRID) [PMID 33961781]; B3GNT2 (IntAct/BioGRID) [PMID 26186194, 28514442, 33961781]; BRICD5 (BioGRID) [PMID 33961781]; BST1 (BioGRID) [PMID 33961781]; BTNL2 (BioGRID) [PMID 33961781]; BTNL8 (IntAct/BioGRID) [PMID 26186194, 28514442, 33961781]; C1QA (BioGRID) [PMID 33961781]; C1orf54 (BioGRID) [PMID 33961781]; CA10 (BioGRID) [PMID 33961781]; CBLN4 (BioGRID) [PMID 33961781]; CD151 (BioGRID/HPRD) [PMID 11884516, 33961781]; CD1A (BioGRID) [PMID 33961781]; CD1E (IntAct/BioGRID) [PMID 28514442, 33961781]; CD9 (HPRD) [PMID 10459022]; CDHR4 (BioGRID) [PMID 33961781]; CEACAM8 (BioGRID) [PMID 33961781]; CFC1 (BioGRID) [PMID 33961781]; CHRNA1 (BioGRID/HPRD) [PMID 10910772]; CLEC12B (BioGRID) [PMID 33961781].
ITGA7 interacts with CLGN (BioGRID) [PMID 33961781]; CST11 (BioGRID) [PMID 33961781]; CST9L (BioGRID) [PMID 33961781]; DEFA1 (IntAct/BioGRID) [PMID 28514442, 33961781]; DEFA1B (IntAct/BioGRID) [PMID 28514442, 33961781]; DEFB109B (BioGRID) [PMID 33961781]; DEFB135 (BioGRID) [PMID 33961781]; DKKL1 (IntAct/BioGRID) [PMID 28514442, 33961781]; DNASE1L1 (BioGRID) [PMID 33961781]; ECEL1 (BioGRID) [PMID 33961781]; EDDM3B (BioGRID) [PMID 33961781]; EDN3 (BioGRID) [PMID 33961781]; FHL2 (IntAct/DIP/BioGRID/HPRD) [PMID 10906324, 15117962]; FHL3 (BioGRID/HPRD) [PMID 15117962]; GALNT10 (BioGRID) [PMID 33961781]; GGH (BioGRID) [PMID 33961781]; GPIHBP1 (BioGRID) [PMID 33961781]; GXYLT1 (BioGRID) [PMID 33961781]; HLA-DQA1 (BioGRID) [PMID 33961781]; HLA-DRA (BioGRID) [PMID 33961781]; HS2ST1 (BioGRID) [PMID 33961781]; IDS (BioGRID) [PMID 33961781]; IGFL3 (BioGRID) [PMID 33961781]; IGLL5 (BioGRID) [PMID 33961781]; IL17RC (IntAct/BioGRID) [PMID 28514442].
ITGA7 interacts with IL5RA (BioGRID) [PMID 33961781]; ISLR (BioGRID) [PMID 33961781]; ITGB1 (BioGRID/HPRD) [PMID 10459022, 11278916, 11884516, 12941630]; KCNJ2 (IntAct) [PMID 32541000]; KCNK3 (IntAct) [PMID 36012204]; KLK3 (BioGRID) [PMID 33961781]; KLRC1 (BioGRID) [PMID 33961781]; LGALS1 (BioGRID) [PMID 33961781]; LGALS8 (IntAct/BioGRID) [PMID 26186194, 28514442, 33961781]; LILRA5 (BioGRID) [PMID 33961781]; LLCFC1 (BioGRID) [PMID 33961781]; LY86 (BioGRID) [PMID 33961781]; MAN1A1 (BioGRID) [PMID 33961781]; MYOC (BioGRID/HPRD) [PMID 16289162]; NAAA (BioGRID) [PMID 33961781]; NCEH1 (IntAct/BioGRID) [PMID 28514442, 33961781]; NMRK2 (HPRD) [PMID 12941630]; NXPH3 (BioGRID) [PMID 33961781]; PCDH20 (IntAct/BioGRID) [PMID 28514442, 33961781]; PCDHB1 (BioGRID) [PMID 33961781]; PCDHGA5 (IntAct/BioGRID) [PMID 28514442, 33961781]; PCNA (IntAct) [PMID 26030842]; PDGFRA (BioGRID) [PMID 33961781]; PPIC (BioGRID) [PMID 33961781]; PRG2 (BioGRID) [PMID 33961781].
ITGA7 interacts with PSCA (BioGRID) [PMID 33961781]; PSG8 (IntAct/BioGRID) [PMID 28514442, 33961781]; PTCH1 (IntAct/BioGRID) [PMID 26186194, 28514442, 33961781]; RLN1 (BioGRID) [PMID 33961781]; SCGB2A2 (BioGRID) [PMID 33961781]; SDF2L1 (BioGRID) [PMID 33961781]; SFTPC (BioGRID) [PMID 33961781]; SLAMF1 (IntAct/BioGRID) [PMID 28514442]; SLC22A9 (BioGRID) [PMID 33961781]; SLC3A2 (BioGRID) [PMID 33961781]; ST8SIA4 (IntAct/BioGRID) [PMID 28514442, 33961781]; SUSD4 (IntAct/BioGRID) [PMID 26186194, 28514442, 33961781]; TAFAZZIN (IntAct/BioGRID) [PMID 26186194, 28514442, 33961781]; TGOLN2 (BioGRID) [PMID 35696571]; TMED6 (IntAct/BioGRID) [PMID 28514442, 33961781]; TMEM25 (BioGRID) [PMID 33961781]; TMPRSS11B (IntAct/BioGRID) [PMID 28514442, 33961781]; TMPRSS4 (BioGRID) [PMID 34709727]; TNFSF13B (IntAct/BioGRID) [PMID 26186194, 28514442]; TRAV20 (BioGRID) [PMID 33961781]; TRGV3 (BioGRID) [PMID 33961781]; TRIM67 (BioGRID) [PMID 36215168]; TSHR (BioGRID) [PMID 33961781]; TSPAN11 (IntAct/BioGRID) [PMID 28514442, 33961781]; UQCC1 (BioGRID) [PMID 33961781].
ITGA7 is in a complex with CD151 (CORUM) [PMID 11884516]; CD9 (CORUM) [PMID 10459022]; ITGB1 (IntAct/CORUM) [PMID 10459022, 11884516, 12297042, 12941630, 14681455, 19693543]; NMRK2 (CORUM) [PMID 12941630].